Organism: Dictyostelium discoideum
Source: Gene Ontology annotations
Aspect: biological process
Evidence codes: IBA biological aspect of ancestor; IEA electronic annotation

Genes annotated directly (2):
- ctdspl2 (CTD small phosphatase-like protein 2): involved in, IEA
- prkag (AMP-activated protein kinase gamma subunit): involved in, IBA

GO term: positive regulation of gluconeogenesis
Any process that activates or increases the frequency, rate or extent of gluconeogenesis.
Identifier: GO:0045722
Synonyms: up regulation of gluconeogenesis; up-regulation of gluconeogenesis; upregulation of gluconeogenesis
Parent terms: is a regulation of gluconeogenesis; is a positive regulation of biosynthetic process; is a positive regulation of glucose metabolic process
Regulates: positively regulates gluconeogenesis
